RBM18
Homo sapiens, miEAA, NPInter mature

microRNAs (41):
- hsa-miR-1303
- hsa-miR-139-3p
- hsa-miR-146a-3p
- hsa-miR-181b-3p
- hsa-miR-216a-3p
- hsa-miR-217-5p
- hsa-miR-30d-3p
- hsa-miR-30e-3p
- hsa-miR-3145-3p
- hsa-miR-3146
- hsa-miR-3167
- hsa-miR-323a-3p
- hsa-miR-340-5p
- hsa-miR-362-5p
- hsa-miR-3681-3p
- hsa-miR-376a-3p
- hsa-miR-376b-3p
- hsa-miR-379-3p
- hsa-miR-410-3p
- hsa-miR-4262
- hsa-miR-4266
- hsa-miR-487a-3p
- hsa-miR-494-3p
- hsa-miR-500b-5p
- hsa-miR-518d-3p
- hsa-miR-518e-3p
- hsa-miR-518f-3p
- hsa-miR-519a-3p
- hsa-miR-519b-3p
- hsa-miR-519c-3p
- hsa-miR-520c-3p
- hsa-miR-522-3p
- hsa-miR-523-3p
- hsa-miR-526a-5p
- hsa-miR-543
- hsa-miR-548l
- hsa-miR-5688
- hsa-miR-655-3p
- hsa-miR-7-2-3p
- hsa-miR-765
- hsa-miR-876-5p
